Organism: Rattus norvegicus
Source: PathWhiz, Enrichment Map gene sets
Note: members projected from human orthologs

Genes (14):
- Acaa2 (acetyl-CoA acyltransferase 2)
- Acadl (acyl-CoA dehydrogenase, long chain)
- Acadm (acyl-CoA dehydrogenase medium chain)
- Acads (acyl-CoA dehydrogenase short chain)
- Acadsb (acyl-CoA dehydrogenase, short/branched chain)
- Acadvl (acyl-CoA dehydrogenase, very long chain)
- Acat1 (acetyl-CoA acetyltransferase 1)
- Acsl1 (acyl-CoA synthetase long-chain family member 1)
- Cpt1a (carnitine palmitoyltransferase 1A)
- Cpt2 (carnitine palmitoyltransferase 2)
- Echs1 (enoyl-CoA hydratase, short chain 1)
- Gcdh (glutaryl-CoA dehydrogenase)
- Hadha (hydroxyacyl-CoA dehydrogenase trifunctional multienzyme complex subunit alpha)
- Hadhb (hydroxyacyl-CoA dehydrogenase trifunctional multienzyme complex subunit beta)

Pathway: Carnitine Palmitoyl Transferase Deficiency I
Identifier: PW000514
